Organism: Homo sapiens
Source: Probes & Drugs

Targets (8):
- PIK3R5 (phosphoinositide-3-kinase regulatory subunit 5): inhibitor; drug target
- PIK3R2 (phosphoinositide-3-kinase regulatory subunit 2): inhibitor; drug target
- PIK3CA (phosphatidylinositol-4,5-bisphosphate 3-kinase catalytic subunit alpha): inhibitor; drug target
- PIK3CB (phosphatidylinositol-4,5-bisphosphate 3-kinase catalytic subunit beta): inhibitor; drug target
- PIK3CG (phosphatidylinositol-4,5-bisphosphate 3-kinase catalytic subunit gamma): inhibitor; drug target
- PIK3R3 (phosphoinositide-3-kinase regulatory subunit 3): inhibitor; drug target
- PIK3CD (phosphatidylinositol-4,5-bisphosphate 3-kinase catalytic subunit delta): inhibitor; drug target
- PIK3R1 (phosphoinositide-3-kinase regulatory subunit 1): inhibitor; drug target

Compound: Panulisib
